# PMC7593559 F2

Organism: Homo sapiens
Source: Enrichr library PFOCR Pathways 2023
Set type: genes read from a pathway figure of a published paper
Resource: https://pfocr.wikipathways.org/

Genes (11):
- CYP1A1 (cytochrome P450 family 1 subfamily A member 1)
- CYP1A2 (cytochrome P450 family 1 subfamily A member 2)
- EGFR (epidermal growth factor receptor)
- GRB2 (growth factor receptor bound protein 2)
- IL18 (interleukin 18)
- NQO1 (NAD(P)H quinone dehydrogenase 1)
- SMAD2 (SMAD family member 2)
- SMAD3 (SMAD family member 3)
- SMAD4 (SMAD family member 4)
- TGFBR1 (transforming growth factor beta receptor 1)
- TGFBR2 (transforming growth factor beta receptor 2)

Study: PMC7593559
